microRNA set: NONHSAG048733
Species: Homo sapiens
Database: miEAA, NPInter mature

microRNAs (7):
hsa-miR-129-5p, hsa-miR-342-3p, hsa-miR-423-5p, hsa-miR-452-3p, hsa-miR-4676-3p, hsa-miR-490-3p, hsa-miR-892c-3p
